Organism: Homo sapiens
Source: miEAA, GO Annotations indirect mature

microRNAs (115):
- hsa-miR-10a-5p
- hsa-miR-10b-5p
- hsa-miR-122-3p
- hsa-miR-122-5p
- hsa-miR-1257
- hsa-miR-1267
- hsa-miR-1270
- hsa-miR-1277-5p
- hsa-miR-129-5p
- hsa-miR-1292-3p
- hsa-miR-1303
- hsa-miR-1307-3p
- hsa-miR-135b-3p
- hsa-miR-143-5p
- hsa-miR-148b-3p
- hsa-miR-150-5p
- hsa-miR-190a-3p
- hsa-miR-193b-5p
- hsa-miR-203a-3p
- hsa-miR-222-3p
- hsa-miR-223-5p
- hsa-miR-2276-3p
- hsa-miR-26b-5p
- hsa-miR-297
- hsa-miR-3065-5p
- hsa-miR-3135b
- hsa-miR-3149
- hsa-miR-3199
- hsa-miR-32-5p
- hsa-miR-320a-3p
- hsa-miR-335-5p
- hsa-miR-3529-3p
- hsa-miR-3613-3p
- hsa-miR-3620-3p
- hsa-miR-3622a-5p
- hsa-miR-3652
- hsa-miR-365a-5p
- hsa-miR-365b-5p
- hsa-miR-367-5p
- hsa-miR-3674
- hsa-miR-371a-5p
- hsa-miR-371b-5p
- hsa-miR-372-5p
- hsa-miR-373-5p
- hsa-miR-3924
- hsa-miR-3929
- hsa-miR-411-5p
- hsa-miR-4269
- hsa-miR-4282
- hsa-miR-4284
- hsa-miR-4423-5p
- hsa-miR-4430
- hsa-miR-4438
- hsa-miR-4478
- hsa-miR-4501
- hsa-miR-4517
- hsa-miR-4531
- hsa-miR-4638-5p
- hsa-miR-4662a-5p
- hsa-miR-4676-5p
- hsa-miR-4731-5p
- hsa-miR-4740-3p
- hsa-miR-483-5p
- hsa-miR-484
- hsa-miR-493-5p
- hsa-miR-495-3p
- hsa-miR-5011-5p
- hsa-miR-504-3p
- hsa-miR-5089-5p
- hsa-miR-511-3p
- hsa-miR-512-3p
- hsa-miR-5579-5p
- hsa-miR-5580-3p
- hsa-miR-5583-3p
- hsa-miR-5589-5p
- hsa-miR-567
- hsa-miR-5680
- hsa-miR-5688
- hsa-miR-5693
- hsa-miR-5698
- hsa-miR-575
- hsa-miR-582-3p
- hsa-miR-593-5p
- hsa-miR-597-5p
- hsa-miR-616-5p
- hsa-miR-619-5p
- hsa-miR-620
- hsa-miR-6499-3p
- hsa-miR-6501-5p
- hsa-miR-6504-3p
- hsa-miR-6506-5p
- hsa-miR-6715b-5p
- hsa-miR-6741-3p
- hsa-miR-6747-3p
- hsa-miR-6778-3p
- hsa-miR-6802-3p
- hsa-miR-6806-5p
- hsa-miR-6807-5p
- hsa-miR-6812-3p
- hsa-miR-6814-5p
- hsa-miR-6832-5p
- hsa-miR-6858-3p
- hsa-miR-6865-3p
- hsa-miR-6867-5p
- hsa-miR-7-1-3p
- hsa-miR-7-2-3p
- hsa-miR-7151-3p
- hsa-miR-744-3p
- hsa-miR-767-5p
- hsa-miR-7850-5p
- hsa-miR-8052
- hsa-miR-891a-3p
- hsa-miR-9-5p
- hsa-miR-92a-3p
- hsa-miR-92b-3p

microRNA set: superoxide dismutase copper chaperone activity (GO:0016532)
